microRNA set: G-quadruplex DNA unwinding (GO:0044806)
Species: Mus musculus
Database: miEAA, GO Annotations indirect mature

microRNAs (17):
mmu-miR-15a-5p, mmu-miR-17-5p, mmu-miR-190a-5p, mmu-miR-297a-5p, mmu-miR-362-5p, mmu-miR-452-3p, mmu-miR-466d-5p, mmu-miR-466h-5p, mmu-miR-466i-5p, mmu-miR-466j, mmu-miR-466k, mmu-miR-466l-5p, mmu-miR-466m-5p, mmu-miR-466n-5p, mmu-miR-5104, mmu-miR-669m-5p, mmu-miR-871-5p
